Compound: CAFFEINE CITRATE
Species: Homo sapiens
Database: DGIdb

Targets (4):
- ADORA1 (adenosine A1 receptor): inhibitor; ChEMBL
- ADORA2A (adenosine A2a receptor): inhibitor; ChEMBL
- ADORA2B (adenosine A2b receptor): inhibitor; ChEMBL
- ADORA3 (adenosine A3 receptor): inhibitor; ChEMBL
